neutrophil migration (GO:1990266)
Danio rerio, FishEnrichr library GO Biological Process 2018

Set type: genes annotated to a Gene Ontology biological process

Genes (51):
aanat2 ccl19a ccl19b ccl20a ccl20b ccl25a ccl25b ccl32a ccl34b ccl35 ccl36 ccl38 ccl38a ccl39.6 ccl44 csf3b cxcl11.7 cxcl18b cxcl19 cxcl20 cxcl32b cxcl8a cxcl8b cxcr2 cyba
duox il1b jagn1a jagn1b LOC100002392 LOC100334604 LOC101883994 LOC101884623 LOC567656 lta4h lyn myd88 nox5 nsmaf pik3cg rac1a rac2 s1pr4 saa si:rp71-17i16 spint1a srp54 tnfrsf1a trim33 wasb
xcl32a
